Gene list: Quinine
Species: Homo sapiens
Database: Harmonizome dataset DrugBank Drug Targets
Description: A cinchona alkaloid that is cinchonidine in which the hydrogen at the 6-position of the quinoline ring is substituted by methoxy. (Chemical Entities of Biological Interest Ontology, CHEBI_15854)
Link: http://www.drugbank.ca/drugs/DB00468
Set type: drug
Association: protein-drug associations by manual literature curation
Measurement: association by literature curation

Genes (17):
CYP2C9, CYP2C8, GP9, CYP2E1, SLC22A4, CYP1A1, SLCO1A2, CYP2D6, KCNN4, SLC22A5, ABCB1, CYP2C19, SLC22A1, CYP3A7, CYP1A2, CYP3A5, SLC22A2
